Organism: Homo sapiens
Source: miEAA, NPInter mature

microRNAs (15):
- hsa-miR-130b-3p
- hsa-miR-593-3p
- hsa-miR-520f-3p
- hsa-miR-205-3p
- hsa-miR-944
- hsa-miR-30a-3p
- hsa-miR-664a-3p
- hsa-miR-2054
- hsa-miR-200b-3p
- hsa-miR-30e-3p
- hsa-miR-301a-3p
- hsa-miR-30d-3p
- hsa-miR-429
- hsa-miR-301b-3p
- hsa-miR-93-3p

microRNA set: LUZP2
